# B.alapp

Organism: Caenorhabditis elegans
Source: Alliance of Genome Resources curated wild-type expression

post-embryonic cell of pedigree B.alapp

Genes expressed here (1):
- lin-29 (C2H2-type domain-containing protein;Zinc finger transcription factor lin-29): (Nematoda Life Stage, immunohistochemistry) PMID:9986728

Identifier: WBbt:0007052
Parent terms: is a post-embryonic cell
